Organism: Homo sapiens
Source: Enrichr library TargetScan microRNA 2017
Set type: predicted targets of a microRNA
Resource: http://www.targetscan.org/

Genes (877):
ABAT, ABHD8, ABI2, ABLIM2, ACBD4, ACER2, ACTN4, ADAM15, ADAMTS17, ADGRB2, ADGRG1, ADGRG5, ADIRF, ADM, ADM2, ADORA1, AFMID, AGO4, AGPAT3, AHRR, AKAP5, ALDH1A3, ALG10B, ALKBH5, ALX4,
AMZ1, ANGPTL4, ANK1, ANKLE2, ANKRD13B, ANKRD45, ANO6, ANO9, AOPEP, AP1G1, AP2A2, AP3S2, APLNR, APOL1, AQP10, AQP6, ARHGAP23, ARHGAP28, ARHGAP39, ARHGDIA, ARHGEF18, ARHGEF3, ARHGEF4, ARHGEF7, ARIH2OS,
ARMH1, ARNT2, ARPIN-AP3S2, ARVCF, ASB6, ATG16L2, ATG2B, ATG4B, ATP11AUN, ATP13A3, ATP5MF-PTCD1, ATP5PB, ATP6V0A2, ATP8A2, ATRN, ATXN3, AWAT2, B3GNT7, BAD, BAG1, BAIAP2L1, BATF3, BCKDHB, BICD2, BRF1,
BSG, BTBD17, BTBD9, C19orf25, C19orf44, C1orf159, C1orf198, C1QL4, C1QTNF3, C1QTNF6, C1QTNF8, C22orf46P, CA5B, CABP1, CACNA1B, CACNA1C, CACNA1I, CADM3, CALN1, CALY, CAMK2G, CAMK2N2, CAMLG, CAMTA2, CAPN15,
CAPN9, CARM1, CASP3, CBARP, CBFA2T2, CBL, CBX2, CBX5, CBX7, CCDC122, CCDC124, CCM2, CCND1, CCSER1, CD209, CD2BP2, CD300LG, CDC14B, CDC42BPB, CDC42EP2, CDH23, CDK10, CDK18, CDKN2A, CDS2,
CEACAM8, CEBPB, CELF5, CEP170B, CES3, CFAP263, CHD4, CHMP6, CHRNA5, CHRNA7, CHST13, CHST3, CHST6, CHST8, CIC, CILK1, CLCN7, CLN8, CNN2, CNOT8, CNR1, COA7, COG2, COL26A1, COLGALT1,
CORO1C, CORO2A, COX19, CPEB4, CPLX1, CRISPLD2, CRTC1, CRYAA, CTC1, CUX1, CYB5R3, CYP27C1, CYP2W1, CYP4V2, CYTH2, DAPP1, DBN1, DBT, DCDC1, DCTN5, DCUN1D2, DDA1, DDX19A, DDX31, DDX39A,
DENR, DGAT1, DGKE, DHRS12, DHTKD1, DISP3, DLGAP3, DLGAP4, DLX3, DMAC2, DNAJC5, DOCK3, DOK7, DOT1L, DSC2, DTNA, DTX3L, DUSP4, DUSP8, E4F1, ECE1, ECSIT, EDN1, EEF1A2, EEPD1,
EGR3, EIF1, EIF4A1, ELL, ELOVL1, EML1, ENGASE, ENTREP2, EPHA8, EPHB2, EPS8L1, ERAP1, EREG, ERVFRD-1, ESYT2, ETV1, ETV6, EVL, EXTL3, EYA3, EZR, FAM199X, FAM20B, FAM20C, FBRS,
FBXL19, FBXO40, FBXO44, FDX1, FER, FERMT1, FGF1, FHIP2B, FHL1, FKBP5, FLT4, FLVCR1, FOSL1, FOXK1, FRMD8, FUT1, FUT4, FZD1, FZD2, GABRB3, GANC, GARRE1, GAS7, GATD1, GATD3,
GBGT1, GCAT, GCM1, GEN1, GFRA1, GGCX, GIMAP1, GIPC3, GIT2, GJC1, GLIS2, GMEB2, GNA15, GNB4, GNG4, GNL1, GNS, GON4L, GP2, GPC1, GPR108, GPR132, GPR161, GPRIN1, GPT2,
GREB1, GRK4, GSG1, GSPT1, H1-10, H6PD, HABP2, HAND2, HAUS3, HCAR1, HCN2, HDAC2, HEMK1, HEPACAM, HERPUD2, HES2, HIC2, HIF3A, HIP1, HK1, HMGA2, HMX1, HNF1A, HOGA1, HOOK3,
HRH3, HSD17B13, HYCC2, ICA1L, IDH2, IFNAR2, IFNLR1, IFT54, IGDCC3, IGF1R, IGF2, IL17D, IL17RD, IL3RA, ILF3, ING1, ING5, INHBE, INPP5D, INSM2, INTS7, IPPK, IRAK1, IRAK3, IRX5,
ISL2, ISY1-RAB43, ITPKC, JAK3, JAM3, JCAD, JHY, JMJD6, JOSD1, KANK2, KANK4, KBTBD12, KCNE4, KCNH6, KCNJ11, KCNJ15, KCNN3, KCNQ5, KCTD12, KCTD21, KCTD5, KDM2A, KDM6B, KDSR, KHNYN,
KIAA0825, KIAA1210, KIAA1614, KIF13B, KIF19, KIF1C, KIF3B, KLF13, KLHL18, KLHL25, KLHL6, KLRG1, KMT2D, KPNA1, KPNA6, KPNB1, KRAS, KREMEN1, KRT81, KRT85, KRT86, L2HGDH, LARP4B, LCN15, LCNL1,
LDB3, LETM1, LGALS8, LGALS9C, LILRA6, LIMD1, LINC02897, LLGL1, LMF1, LMTK3, LMX1B, LPP, LRATD2, LRFN3, LRP3, LRRC45, LRRN4CL, LRTOMT, LSM4, LSM5, LTBP2, LTO1, LUC7L, LUZP1, LYNX1,
MACC1, MACF1, MALL, MAP3K13, MAP7D3, MAPK8IP3, MAST3, MAVS, MAX, MBD3, MBOAT1, MCAM, MCAT, MCF2L, MCF2L2, MCMDC2, MDM4, MED22, MED24, MED29, MEFV, MEGF6, MEGF8, MEGF9, MELTF,
METTL21A, MEX3A, MFAP5, MGAT1, MGLL, MGRN1, MICAL3, MICALL1, MICOS10, MIEF1, MIMS1, MKNK2, MLLT1, MLLT6, MMP17, MMP2, MNMIP1, MPIG6B, MPP2, MPPE1, MRM3, MRPL12, MRPL49, MSL3, MTDH,
MTMR3, MTPAP, MTSS2, MUC4, MUC5B, MUCL3, MVB12B, MYEOV, MYO1C, MYO6, MYO7B, MYO9B, MYPOP, N4BP3, NAA60, NADK, NAIP, NANOG, NANOS1, NAP1L4, NAPA, NAT14, NCAPH2, NDOR1, NDUFA11,
NECAB2, NHSL1, NKD2, NKX2-2, NKX2-8, NOCT, NOD1, NOL9, NOS1AP, NPLOC4, NPTX1, NQO1, NR2C2, NR6A1, NRARP, NRSN2, NTMT1, NTN1, NUAK2, NUBP2, NUDT19, NUDT4, NUMBL, NXPE3, OGFOD3,
OPRL1, ORAI2, OSBP2, OTOF, P3H4, PAFAH2, PAK6-AS1, PAPOLG, PARD6B, PARD6G, PARVB, PATJ, PAX2, PCDH11X, PCDH11Y, PCDHA9, PCDHB11, PDCD1, PDE4A, PDE6B, PDLIM2, PDPK1, PDSS2, PDXK, PEAK3,
PEAR1, PER2, PEX13, PEX26, PGAM5, PGAP3, PGAP6, PGP, PGPEP1, PIGR, PIP4K2B, PIP5K1C, PLA2G2F, PLA2G4E, PLCB3, PLCXD1, PLCXD3, PLEKHA2, PLEKHA5, PLEKHB2, PLEKHG1, PLEKHG2, PLEKHG4B, PNMA6A, PNMA8B,
POLH, POLR3H, POM121, POM121C, POU2F1, POU2F3, PPIL2, PPIL6, PPP1R10, PPP1R12B, PPP1R1B, PPP1R37, PPP1R3B, PRC1, PRDM12, PRDM13, PRKAR1B, PRKCQ, PSKH1, PTAFR, PTCD1, PTCHD4, PTK6, PVR, PXDN,
QTRT2, RAB11A, RAB11FIP4, RAB17, RAB21, RAB22A, RAB2B, RAB35, RAB36, RAB37, RAB43, RALGAPB, RALGDS, RALY, RAPGEF1, RAPGEFL1, RASA3, RASD1, RASGRP4, RASSF6, RAX, RBFA, RBM19, RBM34, RBPMS2,
RCOR1, REM1, REPS2, RFFL, RFLNB, RFNG, RFT1, RHOD, RHPN1, RIN3, RLIM, RNF122, RNF126, RNF14, RNF157, RNF170, RNF187, RNF207, RNF40, RNF41, RPL27A, RPL28, RPS6KA2, RPUSD1, RTL6,
RTL8A, RTN2, RUBCN, RUNX1, RXRA, S1PR2, SAMD10, SAMM50, SAP30BP, SBSPON, SCNM1, SCRT1, SCUBE1, SDC3, SEC14L2, SEPTIN6, SERF1A, SERF1B, SERPINB9, SF1, SFXN1, SGO1, SH3BP2, SH3GL1, SHMT1,
SIGLEC10, SIM2, SIN3B, SIPA1L3, SIT1, SKA2, SLAIN2, SLC12A4, SLC12A5, SLC16A9, SLC17A9, SLC24A4, SLC25A23, SLC25A35, SLC25A45, SLC25A53, SLC26A3, SLC2A4RG, SLC31A1, SLC35A4, SLC35E2A, SLC35E2B, SLC39A1, SLC44A4, SLC46A1,
SLC7A1, SLC7A11, SLIT1, SLU7, SLX4, SMAD2, SMCR8, SMG6, SMNDC1, SNPH, SNRNP25, SOBP, SOCS1, SOCS3, SOCS4, SOD2, SOWAHD, SOX11, SOX13, SOX7, SP4, SPATA6L, SPCS3, SPPL2B, SPPL3,
SRGAP1, SRM, SRPK3, SSH1, SSPN, SSR1, SSR3, SSTR1, ST6GALNAC6, ST7L, ST8SIA4, STAG3L1, STAG3L2, STAT3, STK24, STK4, STMN1, STRN, STUM, STX1B, STXBP1, SUN1, SYNDIG1L, SYT7, TAB1,
TAFAZZIN, TBC1D22A, TBC1D2B, TBCCD1, TBL1X, TCEANC2, TCF15, TECPR1, TENT5B, TERF2, TFAP2B, TGFBR2, THRB, TICRR, TIGAR, TIGD3, TINAGL1, TIRAP, TLCD2, TLX2, TMBIM6, TMEM120A, TMEM120B, TMEM130, TMEM132E,
TMEM184A, TMEM184B, TMEM235, TMEM245, TMEM259, TMEM33, TMEM41B, TMEM86B, TMPPE, TMPRSS13, TMPRSS2, TMPRSS4, TNFRSF8, TNFSF12-TNFSF13, TNFSF13, TNIP1, TNPO2, TOLLIP, TOM1L2, TOR1AIP2, TOR4A, TOX4, TPCN2, TPGS1, TPM3,
TRAF5, TRAM2, TRIM29, TRIM35, TRIM66, TRIM67, TRIM68, TRIM9, TRIO, TRMT112, TSPAN33, TTC7B, TTLL12, TVP23C, TXNL4B, UAP1L1, UBE2I, UBE2J2, UBE3B, UBFD1, UBN2, UBXN6, UGGT1, ULK2, UMPS,
UNC13A, URM1, UTP11, UTS2B, VASH1, VHL, VIPR2, VMAC, VOPP1, VPS39, VWA1, WASF2, WDR18, WDR45B, WDR90, WHAMM, WHRN, WIPF2, WNK3, WNT6, WWC1, WWC3, WWP2, XIAP, XPNPEP3,
YEATS2, YKT6, YPEL2, YWHAG, ZBED10P, ZBTB3, ZBTB43, ZBTB46, ZBTB7A, ZBTB7B, ZBTB8A, ZC3H12D, ZDHHC3, ZER1, ZFAND5, ZFP30, ZFP36L2, ZFR2, ZFTA, ZFTRAF1, ZFX, ZKSCAN7, ZMYM3, ZNF208, ZNF234,
ZNF264, ZNF280C, ZNF282, ZNF345, ZNF362, ZNF407, ZNF414, ZNF43, ZNF439, ZNF471, ZNF490, ZNF517, ZNF557, ZNF598, ZNF618, ZNF648, ZNF653, ZNF701, ZNF714, ZNF770, ZNF772, ZNF783, ZNF835, ZNF862, ZSCAN22,
ZSWIM1, ZZEF1

Gene list: hsa-miR-566
